GBR-12879
Homo sapiens, Probes & Drugs

Targets (7):
- FFP: biochemical pActivity 4.35
- MAPT (microtubule associated protein tau): biochemical pActivity 4.55
- OPRK1 (opioid receptor kappa 1): biochemical pActivity 5.75
- OPRM1 (opioid receptor mu 1): biochemical pActivity 5.57
- SIGMAR1 (sigma receptor chaperone 1): biochemical pActivity 7.29
- SLC6A3 (solute carrier family 6 member 3): biochemical pActivity 8.74
- SLC6A4 (solute carrier family 6 member 4): biochemical pActivity 6.87
